PD227828
Homo sapiens, Probes & Drugs

Targets (5):
- ALDH1A1 (aldehyde dehydrogenase 1 family member A1): biochemical pActivity 4.4
- AMPC: biochemical pActivity 4.05
- MAPT (microtubule associated protein tau): biochemical pActivity 4.45
- NPC1 (NPC intracellular cholesterol transporter 1): biochemical pActivity 5.5
- RAB9A (RAB9A, member RAS oncogene family): biochemical pActivity 5.4
